Gene list: Midbrain, behavioral state related
Species: Mus musculus
Database: Enrichr library Allen Brain Atlas
Set type: genes expressed above or below the brain average in a brain structure
Resource: http://www.brain-map.org/

Up-regulated or higher (301):
Crip1, Baiap2l1, Plcxd3, Ildr1, Rimklb, Clcc1, Tfpi, Rnf152, Acly, C11ORF86, Cubn, Tmem185b, Klhl1, Fgl2, P2ry10, Cideb, Glra3, Tspan6, Mpped2, Cds2, Lrrc3b, En1, Carmil3, Sv2c, Btk,
Agmo, Mfsd6l, Slc22a3, Gjd3, Slc25a24, Fen1, Bbs4, Il4, TAS2R16, Gpc5, Fgfr4, Aqp2, Il13ra1, Aadac, Awat2, Zfp14, Mettl22, Tbc1d8b, Il1rn, Gpr142, Fchsd1, Izumo1, Drd2, Zg16, Or4q3,
Maoa, Serpina11, Egfr, Igf2, Or52d1, Slc33a1, Aspscr1, Anxa4, Sdc2, Snx6, Txnrd2, Lyzl4, Akr1b10, Ntn1, Insl6, Fzd2, Pax3, Plek2, Unc5cl, Pbx3, Lbh, Pax5, Tns1, Gfra1, Exosc10,
Pla1a, Fam169a, Rac3, Abat, Prdm9, Lctl, Flt3l, Apba1, Gata3, Rfx7, Maob, Sncg, Foxa1, Fgf3, Slc17a8, Vat1, Pax7, Popdc1, Use1, Slc6a4, Aspn, NAT6, Vim, Fgd5, Gpx6,
Iqcj, Ttc23l, Pnpla2, Irx2, Il4ra, Chrna5, Pdilt, Cwc15, Slc2a4, Slitrk6, Rgn, Clcn5, Mgp, Ntsr1, Lmx1b, Cryba2, Crebzf, Pitx2, Ephx3, Etfa, Irx1, Rcan3, Ppp2r2b, Tph2, Grb10,
Slc46a2, Grip2, Gucy2c, Tmem79, Nsun4, Vwce, Ntf3, Gls, Nkain4, Tm4sf20, Tyrp1, Pcdhac1, Ptger4, Cbln4, Cdc6, Haus6, Etaa1, G3bp1, Gjd4, Cacna2d2, Eps8l1, Gch1, Tmc1, Slc10a4, Xrcc3,
Dcc, Chrnb3, Slc18a3, Dpyd, Cdca7, Hdac6, Lipt1, Apln, Etfb, Acmsd, Nr2f6, Scp2, ACSM2A, Slc5a7, Efcab5, Galm, CSHL1, Ankrd24, Slc67a1, Egflam, Cxcl12, Chrna4, Myom3, Aldh1a1, Tmem219,
Il13ra2, Hhat, Cftr, Daam2, Myl9, Esr2, Nenf, Rnase4, Ret, Anxa1, Cdk20, Slc17a2, Ddc, Tacr3, MMP23B, Ankk1, Pabpc4l, Capza1, Krt16, Bmx, Ears2, Hoxb8, Amigo3, Klk10, Ptger2,
Pah, Chrdl1, Tff3, Pde6a, Rhcg, Gabrp, Fbln1, Slc25a13, Nemp1, Kif15, Arl10, Fam8a1, Reg3a, Trim40, Mef2a, Igsf10, Il31ra, Gabrq, Nupr1, Sell, Mustn1, Notch4, LOC102723899, Prr5, Slc5a11,
Spsb2, Matn1, Chrm5, Rtp2, Slc18a2, Emilin2, Ahctf1, Chtf18, Ghrhr, Trappc5, Slain2, Dppa4, Mpo, Postn, Ldoc1, Snrpd2, Nek5, Hexd, Hcrtr1, Slc6a3, Stab1, Fign, Lsm5, Ugt1a1, Crybb2,
Timp1, Dph2, F2r, Ccl28, Htr1a, Gmps, Gsc2, Tshr, Sardh, Tap2, VN1R4, Calr3, Cgn, Isl2, Dennd1b, Scgb3a1, Ascl2, Colec12, Cdc42ep5, Bet1, Kcnd3, Slc6a12, Rit2, Rnase9, Gpr65,
Pde3a, Sh2d7, Edem1, Pip, Spopl, Dnase1l3, Pate2, Lipa, Cacybp, Klf11, Lix1, Ntrk1, Serping1, Mylk, Akr1b1, Ppp1r3d, Eddm3b, Smoc1, Col11a1, Eml2, Wwp2, Crb1, Nsun3, Fam184a, Oprd1,
Ankrd34b

Down-regulated or lower (300):
Mxd3 C1qtnf7 Bhlhe40 Egr3 Cbx6 Adamts18 Slc37a1 Gmeb2 Krt75 Lmnb2 Rdh12 Pias3 Tiparp Mtdh Zfp516 Slco5a1 Prickle1 Gng10 Tctn2 Gkn1 G2e3 Armc1 Ambra1 Zbed3 ZNF292
Klf9 Dlg5 Sp2 Wwc2 Fbxw9 Tbx4 Usp36 Abhd2 Vps45 Reln Mixl1 Phf5a Ctsg Dhx29 Sdf2l1 Camk1g Htatsf1 Dars2 Gtf3c4 Hlf Klhl21 E2f3 Cep57 Vrtn Fam124a
Shank3 C9ORF114 Hivep2 Ccdc80 Cpa4 Gpr137c Satb2 Dusp18 Tfap2b Rnf20 Abl2 Zkscan1 Per1 Atf1 Or5ar1 Ehmt1 Gpr12 Sphk2 Mrgprx3-ps Ythdc1 Slk Ppp1r15b Irf4 Ctdspl Pla2g5
Ppp3ca Siglecl1 Psmd8 Gba2 Helz Bcorl1 Casp3 Nt5c Bahcc1 Adamts15 Sec24d Sec24c Adgrf5 Zmynd10 Zfp579 Rem2 Srsf7 Zfp112 Cpped1 Tmem198 Slc39a2 Rbfox1 C11ORF91 Ralgapb Mafb
Tada3 Ep300 Bysl Tjp1 Cacnb4 Prkcg Wdr12 Pard6b Wnt10a Il22ra1 Phf2 Rasef Golga7b Slc4a11 Pik3c2g Smad4 Slc25a14 Osbpl8 Tas2r139 Apol6 Mnt Dbx2 Thrb Tomm34 C19ORF67
KIAA1324L Fam81a Trp53i11 Tiam1 Ctsz Sipa1l1 Ror2 Mdga2 Drc5 Plch2 Pcdhgc3 Zbtb24 Nup153 Pcdhga1 Il7 Lhx6 Gucy2d Nrtn Rtl3 Phrf1 Cenph Acap3 Phf3 Lin9 Lysmd4
Top2b Dzip1l Egln1 Prkca Ptpn3 Kdm6a C20ORF194 Fstl4 Ap4s1 Itpa Rsph6a Gdpd5 Uhrf2 Atl2 Mgat4b Ubxn6 Ska1 Gcc2 Polr3c Calhm6 Fndc3b Slco1c1 Phf13 Pinx1 Tmem215
Slc31a1 Tmem42 Mybpc1 Spata13 Dusp4 Ccdc121 Med9 Arpp19 Trip6 Col5a3 Sf3b1 Mid1 Lhx9 Tmem44 Tbx10 Rap2b C4ORF47 Rwdd3 Mier2 Sephs2 Gatc Lzts1 Gabra5 Midn Cdc26
Ctcf Kcnab1 Hrh2 Zfp771 Fem1c ZNF408 Fras1 Sox4 Zc3h12a Rspo1 Ncf2 C16ORF95 Popdc2 Prps2 C8ORF46 Itpripl2 Stom Msh4 Tbx3 Mphosph10 Il21r Bbs1 Ptprr Kctd2 Pim3
Tns4 Cnot8 Acap2 Ets2 Golga2 Rgs4 Cdk13 Pdlim5 Ptgfr Ca11 Adamdec1 Wdr82 Isx Thap7 Dgcr8 Ankrd34a Zfp580 Npepl1 Cfap52 Arpc2 Ambp Mtmr3 Slc12a9 Mindy4 Kcng1
Myo9b Crim1 Prlhr Ing2 Rfx2 Pspn Gcm2 Sfmbt1 Glg1 Bag4 Xrra1 Cobll1 Hrh3 Hivep3 Trp73 Ppt1 Dhx32 Unk Usp2 Iqcf5 Nqo1 Il1rap Pcdh8 Zfp36l1 Exoc3l2
Ptk6 Xrcc1 Phf6 Dusp9 Map3k5 Txlnb Myh9 Npvf Zcchc3 Kif26a Galnt14 Cryzl1 Tnfaip8 Prag1 Noc2l Piwil1 Adgrg4 Flvcr1 Malt1 Zfp473 Rhbdl3 Raver2 Rasal3 Cdk6 Ivns1abp
